GOBP_POST_GOLGI_VESICLE_MEDIATED_TRANSPORT
Homo sapiens, MSigDB 2026.2.Hs, GO biological process

post-Golgi vesicle-mediated transport

Exact source: GO:0006892

Members (117):
STXBP5, SORT1, M6PR, ACSL3, LLGL2, GAK, COMMD1, RAB11A, EXOC4, SCFD1, EPS15, EXOC6B, ATP2C1, SORCS1, AP2A1, SORL1, SPTBN1, VAMP7, SCAMP3, AP1M1, CCDC93, LAMP1, VAMP5, IGF2R, SYS1,
LAPTM5, LYPLA1, KRT18, CLN3, GGA3, TM9SF4, VAMP2, STXBP5L, PHAF1, AP1M2, VTI1B, SEC16A, RSC1A1, RP2, CCDC91, STEAP2, SCAMP1, ATP9A, EXOC6, CORO7, RAB14, GOLGA4, VPS13A, NSF, SCAMP2,
GOPC, DNM2, OPTN, AMN, LLGL1, RABEP1, GGA1, EXOC2, ALDH7A1, RABIF, EXOC8, CCDC22, RAB10, CNST, MYO1B, BLZF1, RAB11FIP3, ANXA13, RAB34, AP3S2, BBS2, AP2M1, BBS1, VPS35L, RAB3IP,
GOLPH3L, AP1G1, AP3S1, GBF1, MYO5A, MACF1, ANK3, CEP19, LYPLAL1, AP3D1, KIF16B, DOP1B, KLHL20, AP3M2, ARFGEF2, PREPL, VTI1A, ARL3, OSBPL5, GOLGA7, ARFRP1, AP4M1, RAB31, ANKFY1, VPS13C,
VAMP4, RBSN, EXOC5, DOP1A, RAB26, KIF13A, GGA2, GOLPH3, EHD3, MON2, RAB13, EXOC1, AP3M1, PKDCC, AP1AR, CSK, RACK1
